Organism: Bos taurus
Source: Gene Ontology annotations
Aspect: biological process
Evidence codes: IBA biological aspect of ancestor; IEA electronic annotation; ISS sequence or structural similarity

Genes annotated directly (4):
- APOA2 (apolipoprotein A2): involved in, IBA
- APOB (apolipoprotein B): involved in, IBA; IEA
- LOC132345653 (STARD3 N-terminal-like protein): involved in, IBA
- NPC2: involved in, IEA; ISS

Genes annotated directly: involved in, IEA (5):
- LDLR (low density lipoprotein receptor)
- NPC1
- NPC1L1
- OSBPL2 (oxysterol binding protein like 2)
- TCAP (titin-cap)

Further genes annotated to more specific terms (31):
VPS4A, APOE, OSBPL1A, ABCG1, STARD5, ABCA5, SOAT2, CD36, VPS52, PIP4K2A, SCP2, LIPG, GRAMD1C, VPS51, VPS53, ABCG5, OSBP, APOA1, RELCH, ABCG4, APOA4, VPS54, STARD4, ABCA7, RILP,
ABCA1, ARL8B, TSKU, STAR, TPCN2, SCARB1

GO term: cholesterol transport
The directed movement of cholesterol, cholest-5-en-3-beta-ol, into, out of or within a cell, or between cells, by means of some agent such as a transporter or pore.
Identifier: GO:0030301
Parent terms: is a sterol transport
Child terms with annotated genes: intracellular cholesterol transport (22); cholesterol efflux (15); reverse cholesterol transport (8); cholesterol import (5)
